Organism: Sus scrofa
Source: Gene Ontology annotations
Aspect: cellular component
Evidence codes: IBA biological aspect of ancestor; IEA electronic annotation

Genes annotated directly (4):
- FAM161A (FAM161 centrosomal protein A): located in, IEA
- KIF18B (kinesin family member 18B): located in, IEA
- MAP9: is active in, IBA | located in, IEA
- PAFAH1B1 (platelet activating factor acetylhydrolase 1b regulatory subunit 1): located in, IEA

Further genes annotated to more specific terms (5):
- CCSAP (centriole, cilia and spindle associated protein)
- KIF18A (kinesin family member 18A)
- MAPRE3
- MISP (mitotic spindle positioning)
- NUMA1 (nuclear mitotic apparatus protein 1)

GO term: astral microtubule
Any of the spindle microtubules that radiate in all directions from the spindle poles and are thought to contribute to the forces that separate the poles and position them in relation to the rest of the cell.
Identifier: GO:0000235
Parent terms: is a spindle microtubule; is a cytoplasmic microtubule; part of aster
Child terms with annotated genes: mitotic spindle astral microtubule (6)
